Phenotype: abnormal Purkinje cell innervation
Species: Mus musculus
Database: Mouse Genome Informatics, Mammalian Phenotype annotations of single-gene genotypes
Description: any structural anomaly of the supply of nerve fibers that connect to the Purkinje cells
Identifier: MP:0003894
Parent terms: is a abnormal innervation

Genes whose perturbation gives this phenotype (9):
- Atp2b2 (ATPase, Ca++ transporting, plasma membrane 2): Atp2b2<wri>/Atp2b2<wri> PMID:7683393
- Cacna1a (calcium channel, voltage-dependent, P/Q type, alpha 1A subunit): Cacna1a<tm1Lory>/Cacna1a<+> PMID:28688851
- Cacng2 (calcium channel, voltage-dependent, gamma subunit 2): Cacng2<stg>/Cacng2<stg> PMID:17070505
- Cbln1 (cerebellin 1 precursor protein): Cbln1<tm1Jim>/Cbln1<tm1Jim> PMID:16234806
- Dner (delta/notch-like EGF repeat containing): Dner<tm1Hta>/Dner<tm1Hta> PMID:16298139
- Grid2 (glutamate receptor, ionotropic, delta 2): Grid2<ho-Nancy>/Grid2<ho-Nancy> PMID:11672610; Grid2<ho-4J>/Grid2<ho-4J> PMID:11672610; Grid2<tm1Mim>/Grid2<tm1Mim> PMID:11739579
- Phyhipl (phytanoyl-CoA hydroxylase interacting protein-like): Phyhipl<em1Tsdk>/Phyhipl<em1Tsdk> PMID:33712038
- Plcb4 (phospholipase C, beta 4): Plcb4<tm1Dwu>/Plcb4<tm1Dwu> PMID:9861037
- Tor1a (torsin family 1, member A (torsin A)): Tor1a<tm1Wtd>/Tor1a<+> PMID:26183317
